Organism: Homo sapiens
Source: Enrichr library Enrichr Users Contributed Lists 2020
Set type: gene lists contributed by users
Resource: https://maayanlab.cloud/Enrichr

Genes (730):
MYOM1, ITGA8, CAST, KDELR3, DAG1, MBP, IQCJ, TWSG1, RRAGD, CDKN1A, CD44, MMP10, TTLL6, RIMS2, BASP1, ART4, FAT4, AOC1, P2RX1, AVPI1, CNIH1, ADNP, VAMP5, MPEG1, SOAT1,
CCDC3, ALCAM, TLR5, ENO3, ACTN1, SH3BP5L, ANXA5, EPB41L4B, AK5, NCS1, LPL, TPX2, SLC2A13, FBXO30, GALNT1, SELE, CD83, COLEC12, AP1S2, AOC3, QSOX1, SEMA3A, XKR4, EML1, STX1A,
LOXL3, SPSB1, PI15, FBN1, ECT2, ASPH, PKM, NID2, CACNB3, RAB37, RIN1, TINAGL1, WASF3, FAM114A1, PLAU, COPZ2, HEXA, HIGD1B, SUSD1, ICAM1, ZYX, CALM2, CCDC88B, STIL, BTC,
MYADM, LAMC1, TSPAN6, CENPF, NEXN, OSMR, TOP2A, ANKRD1, WDR62, RHOJ, MXRA7, MYL12B, COL12A1, CPA3, LAMB1, SOCS2, SNX4, RRM2, SHROOM3, HNRNPA1, CCDC184, LAMA1, PBXIP1, HMCN1, ATP9A,
CFAP43, PPIC, FOXM1, SYNC, GTSE1, STBD1, SETBP1, CALD1, TCP11L1, SPNS3, GRN, GDF10, JPH2, RAB34, R3HDML, APP, SYT12, GNAI1, HOXB9, SLC6A6, ASXL3, ARHGEF37, CXCL1, TNFSF8, LPP,
TNFSF10, HS6ST3, RFTN1, DCHS2, PLEKHG1, SFXN3, VOPP1, PSRC1, GDF6, ITM2C, GABRB1, COL4A1, AKAP6, PPP1R14A, ANGPT4, ENHO, PLA2G4A, LRP11, LGALS1, KIT, MAP4K3, SCN2B, FBLN7, GULP1, H6PD,
DBF4, UHRF1, CELF2, MXRA8, DSE, B3GALT2, GPX8, MARK1, C3, KNL1, NETO2, MIS18BP1, FREM2, PFN1, ULBP3, RGCC, GPM6B, SLC25A24, CCNF, EYA4, ULBP2, MBNL1, F2R, TUBA8, C7,
DIAPH1, SORT1, S100A10, ADGRG6, EPB41L1, P4HA2, EMILIN2, NR4A3, LMNB1, PTPRQ, PTGDR2, CRIP1, STX11, PLIN2, SAMHD1, CYP1B1, GBP3, PID1, P3H4, APOE, IFNGR2, DIAPH3, PTGFRN, ITFG1, LOXL2,
NRBP2, GPC6, FSTL1, LCN2, CACHD1, MAML2, VIM, LRFN3, PI4K2A, ALOX5AP, FLNC, CPNE4, ITSN1, IFIT1B, CDH11, SLIT3, SLC27A3, CDK1, LTBP1, PDLIM4, SKA1, ABCA1, VAT1, HGF, KIF23,
MMP14, AOX1, ADAMTS12, TTF2, SPARC, SPP1, FGF2, MMP11, RAB3D, ATP12A, MTAP, GPR141, CSF2RA, C1RL, CD63, LIMA1, CCBE1, CNN2, COL27A1, ADRA1D, ITGA2, MMD, CENPE, TPM4, STAC,
VEGFC, TRIM58, PLPPR5, ESYT2, SPIRE2, IGF2, COL1A1, UCK2, KLF6, APLNR, FLNA, OPCML, JDP2, C1QTNF2, NUAK1, ARL4C, CYBB, CDCA3, RPA1, OGN, CCDC86, AHNAK, RBFOX1, COL5A3, ACTA2,
ITGA11, CORO1A, GNAO1, CP, ABCG5, GPX7, RASSF4, GDNF, FBLN5, PSMB8, TXNDC12, ENAH, TNFAIP3, ASCL1, CD276, NGF, EPB41L4A, KLHL30, RHBDL1, CDK19, SLC25A40, ADAMTS9, IGF1, HOXD10, TNFRSF12A,
LRP1, CTSK, SPHKAP, KIF11, MMP3, CDCA5, THBS1, COLGALT1, MAMLD1, PSTPIP2, SEC11C, HEPH, HJURP, HOXB6, ZC2HC1A, AMD1, HAVCR1, FSTL3, CDSN, AMIGO2, LPCAT2, RND2, LMOD1, MCM6, HSPG2,
ASPM, PPBP, COL14A1, CXCL2, GAS6, DACT2, BMPER, SP140L, CDC20, DZIP1, ULBP1, B2M, NMI, PPP1CC, MTHFR, CLEC7A, FCER1G, HNRNPA1L3, COL6A3, ZMYND15, ACTG1, ELMOD1, DLX4, PRSS23, NRXN3,
KRT20, CKAP4, RDH10, ARHGAP19, HNRNPA1L2, CSRP1, SWAP70, SGSM2, NFIB, PNRC2, COL16A1, BOK, THBS2, AGT, PAM, KHDRBS3, PRC1, TAGLN2, CCR2, TXNDC5, HACD1, JAG1, TACC1, RBP1, HSPB2,
SLC7A2, SGCE, TUBB6, ORMDL3, FSCN1, MGP, PAQR6, FKBP10, CLDN1, ANGPTL4, PRRG4, PCDH7, ITGB1, CD93, OLFML1, NHS, LAPTM4B, EMP2, HRCT1, SHC1, CNTNAP2, ANO9, USP6NL, SAMD14, ARMCX5-GPRASP2,
ANXA3, TPM2, MCM2, MORN4, KCNMB1, ZWILCH, ANGPT2, ADAMTS1, DUT, MMP27, NUSAP1, BMP4, ROR1, SMC4, PICALM, IL17RD, SPC24, FUCA1, CKAP2L, TPM1, SMYD2, RNPEP, PRDX4, CDKN2A, PIM1,
OLFML3, RCN3, LARS2, TPRA1, TRIM59, AKAP12, TMCC3, PTAFR, CYP39A1, STEAP4, FAM13C, CDKN1C, RTN4, TNC, LAD1, B3GALNT2, DAPK2, CCDC68, AEBP1, TPPP3, KLHL6, IQGAP1, ZDHHC2, COL3A1, TRIM24,
PRUNE2, TNFRSF9, AURKA, LPGAT1, GPRASP2, GADD45B, DCN, PAX2, ANTXR1, KCNE4, ANKRD2, PLOD2, ADM, CD53, CADM1, UBD, ANLN, PLXNA2, TMEM165, CD74, SLC1A2, FKBP9, SMPD1, ADARB1, DNAH6,
MMP8, TXLNB, CIB2, NPR3, CPE, BATF, TMED10, CKS2, CXCL3, LOXL1, SEC24D, ABRA, TBC1D9, OIT3, ASPNAT, RCN2, SLC48A1, B3GLCT, WNT7B, C1QTNF6, CALU, LRTM2, RAB3C, PTGS2, TAGLN,
GNS, ABCG1, RECK, RASA4, CCNB1, CDCA2, BMP2, TAL2, ERCC1, MYH11, GADD45G, MMP2, PTGDS, MNS1, SYT11, NTRK2, TMEM123, SMYD1, PARPBP, MACF1, NPDC1, PTP4A2, TMSB4X, SOST, PTPN11,
ATOH8, IL1R1, BGN, TGFB3, PRELP, THBS3, NCKAP5, FBLIM1, FRZB, MROH2A, FGD2, KCNB2, ADAM22, COTL1, COL4A2, CDH6, ST3GAL5, CRIM1, ERGIC1, LDLRAD3, IFIT2, TACC3, SPHK1, CAPG, CXCL13,
P4HA3, TNFRSF19, CDK6, TEAD1, BUB1B, IRAK1BP1, PAPPA2, PRKG1, LHX6, CDC42EP3, EDN1, CDC42EP5, IL10RA, NAPB, BRCA1, ARHGAP29, CSTB, MYL12A, BMX, DKK2, SVEP1, SAT1, GPRC5A, ITGAM, MYH10,
ABCG8, LRRC10B, EID1, GBP2, FN1, RERG, PHLDA3, SYNPO2, ADAMTS2, SLC9A5, REEP1, CXCL16, ADAMTSL4, CCSER1, NID1, RAB15, TCERG1L, PCYOX1, CCNA2, SCARB2, ANXA6, PIK3R1, TGFB2, STAB2, GBP1,
LTBP2, CASP3, SEMA4B, E2F8, ITGA5, MRC2, FGG, RASA4B, CPNE7, SCUBE3, ADAM9, ADAM12, ABCA4, ARHGAP11A, GNG10, VEGFD, GPC3, CREB3L1, APLN, PDGFA, PERP, HS6ST2, LGALS3, RCC1, MYO1B,
PCOLCE, MYL9, PEG3, HEBP2, SRPX2, IL7, SLC24A3, PCGF5, PDLIM1, PREX1, MAGED1, PLVAP, SERF2, SPON2, ALDH1A2, FAT1, RHOD, ENDOD1, SEMA3B, GNAZ, PARM1, MYOCD, ANXA1, SLC4A3, RFLNB,
CHST15, SERPINE1, KCNK1, LDB3, SERPINE2, HABP4, PMP22, VMP1, GPR176, PLA2G15, NKD1, TMEM98, GNG2, PAMR1, CCL2, MAGI3, EPHA6, HTRA3, LAMC2, GPIHBP1, TEAD3, ADAMTS8, OLFML2B, SP140, LYST,
CRTAP, CKAP2, KLHDC8A, FILIP1L, POLD1, NCAPH, ARHGDIB, RET, NKX3-1, KMT5C, SH3BGRL, CD248, ITGA9, CEP55, COL8A1, TNNT2, KCNAB2, PDE8B, DDR2, PRKAR2B, EMP3, KNSTRN, CDKN2B, GLIS3, FREM1,
RUNX1, SPI1, BMP7, BRINP1, AURKB, BST2, WDR86, MYO5B, TOX, ACOT7, WSB1, IFIT1, TLR4, NRP2, TGFBI, KCND3, TRIL, CCNB2, LRP4, CDKN2C, NPR2, CH25H, ANO6, BUB1, CTSS,
GRP, ANKLE1, CAMKK1, DZIP1L, ADCY3

Set: genes up-regulated in glomeruli of WT1het mouse model of FSGS, at age of 4 weeks
